# hereditary spastic paraplegia 11

Organism: Homo sapiens
Source: GenCC gene-disease validity submissions

Genes (1):
- SPG11 (SPG11 vesicle trafficking associated, spatacsin): definitive (autosomal recessive, ClinGen) PMID:17322883 PMID:20110243; strong (autosomal recessive, Genomics England PanelApp); definitive (autosomal recessive, Illumina) PMID:17322883 PMID:18079167; strong (autosomal recessive, Labcorp Genetics (formerly Invitae)) PMID:17322884 PMID:19105190; 2 more

Identifier: MONDO:0011445
